Organism: Drosophila melanogaster
Source: Alliance of Genome Resources curated wild-type expression

Genes expressed here (2):
- so (sine oculis): (embryonic stage 12, in situ reporter) PMID:18089014; (embryonic stage 11, in situ reporter) PMID:18089014
- tll (tailless): (embryonic stage 11, in situ reporter) PMID:12835380; (embryonic stage 9, in situ reporter) PMID:12835380; 1 more

Structure: Pcd19 neuroblast
Neuroblast 19 of the dorsal central protocerebrum.
Identifier: FBbt:00005996
Parent terms: is a dorsal central protocerebral neuroblast
